Disease: radiculopathy
Species: Rattus norvegicus
Database: Alliance of Genome Resources disease annotations
Description: A peripheral nervous system disease that is characterized by the pinching of a nerve root in the spine and has symptoms of pain, weakness, numbness and tingling.
Identifier: DOID:4306
Synonyms: cervical radiculopathies; Cervical Radiculopathy; Nerve Root Avulsion; nerve root avulsions; Nerve Root Compression; Nerve Root Compressions
Parent terms: is a peripheral nervous system disease
Evidence codes: IDA direct assay; IEP expression pattern

Associated genes (3):
- Erbb4 (erb-b2 receptor tyrosine kinase 4): marker, IEP PMID:17401154
- Spp1 (secreted phosphoprotein 1): implicated, IDA PMID:14513263
- Tnf (tumor necrosis factor): marker, IEP PMID:18848809
